Disease: cerebellofaciodental syndrome
Species: Saccharomyces cerevisiae S288C
Database: Alliance of Genome Resources disease annotations
Description: A syndrome that is characterized by delayed development, intellectual disability, abnormal facial and dental findings, and cerebellar hypoplasia and that has material basis in homozygous or compound heterozygous mutation in the BRF1 gene on chromosome 14q32.
Identifier: DOID:0080898
Synonyms: BRF1-RELATED CONDITION; cerebellar-facial-dental syndrome; CFDS
Parent terms: is a autosomal recessive disease; is a cerebellar ataxia; is a intellectual disability; is a tooth disease; is a syndrome; is a Facies; is a Developmental Disabilities
Evidence codes: IEA electronic annotation; ISS sequence or structural similarity

Associated genes (1):
- BRF1 (transcription factor TFIIIB subunit BRF1): implicated via orthology, IEA based on BRF1 (Hsa) | implicated, ISS based on BRF1 (Hsa) PMID:25561519
